Organism: Homo sapiens
Source: ChEA3, GTEx co-expression library
Content: the 300 genes whose expression follows the factor's most closely across GTEx samples

Co-expressed genes (300):
ZNF780B, TIA1, SUPT7L, ZNF594, ZNF605, ZNF785, ZNF528, ZNF37A, ZNF585B, ZNF37BP, PNISR, ZSCAN26, ZSCAN30, POGZ, ZNF83, TRIM52, ZFP62, SRSF1, ZNF334, ZNF347, TTC14, ZNF493, ABCC10, WDR6, CCNL2,
ZNF248, TNRC6A, SH2B1, ZRANB2, STX16, SRSF6, DROSHA, CPSF6, TRMT13, ZNF32-AS1, RBM39, ZNF514, TBCK, EPM2AIP1, ZBED8, DDX17, GFOD3P, U2SURP, SPIN3, TPCN1, NFKBIB, CEP290, CCNT2, ZNF767P, ZBED5,
MPHOSPH8, ZNF559, MSANTD2, HEMK2, ZNF471, DMTF1, WDR73, ZNF132, ING5, ZNF793, ZNF418, SMARCAD1, MIR4453HG, DCAF17, ZNF816, ZNF587, RAD52, CLK2, ZSCAN23, ZNF841, ZNF638, GABPB2, RBMX, TRIM68, ZNF337,
ZNF135, DELE1, HP1BP3, NSUN5P1, FUBP1, BIVM, MTA1, ZNF491, SNRNP70, MRNIP, RBM5, KMT5B, ZNF549, ZNF214, NEK9, ZNF512, ZNF737, ZNF112, ZNF606, KLF3-AS1, ZNF175, ZNF862, CREBZF, GATAD1, ZNF875,
OGT, ZNF302, C2CD5, PCMTD2, PLXNA3, TRA2A, ZNF226, ZNF678, ZNF626, ATM, PRP4K, CROCCP3, ZNF140, MED23, TARDBP, DPH7, CUL7, AHSA2P, DFFB, ZNF454, UCKL1, DDX39B, TUBGCP6, RNF207, KHDC4,
ARMCX4, ZNF211, LUC7L3, ZNF286A, ICE2, ZNF280D, NSD3, WDR11, MON2, LENG8, SRRM2, PSMA3-AS1, ZNF133, TRMT10B, ZNF518A, MTERF4, ANAPC4, ZNF781, RBM6, OSGEP, NINL, ZNF251, ZNF404, RBM10, PRPF39,
FAM219B, WDR27, ARMCX2, RNF126, PAN2, TAS2R5, ITFG2, ZNF91, RSRP1, LUC7L, ZKSCAN7, CLHC1, ZNF182, ZNF527, PAXBP1, HNRNPH3, MKRN7P, CIRBP, TSC1, SLC35E2B, ZNF660, RBM12B, ATN1, RBM26, ZNF283,
ZFP14, NPHP3, PCID2, ZNF439, ZMYM6, TTC17, ZNF662, CEP44, JRK, HNRNPA1, RNPC3, OFD1, CDK13, ZNF252P-AS1, PNN, ZNF177, METTL3, ZNF502, RWDD3, ZNF28, KRIT1, GOLGA8A, RIC3, SLC25A27, ZNF300,
ZNF776, ZNF827, E2F5, MRPS25, C1orf220, ZNF253, ACIN1, ZNF718, MLH3, CTPS2, INTS3, CHTOP, ZBTB26, PHF2, GGA2, GOPC, LZTR1, HEMK1, PHC1, KAT2A, RBM4B, SF3B1, PRPF3, CPLANE1, PATZ1,
ZNF260, MTERF2, PCED1A, CTDP1, SMIM12, GPALPP1, MBTPS1, ZNF665, ZNF551, AMT, RAI1, KRABD4, ZNF558, ZFP37, ZNF783, MCM3AP-AS1, RUSF1, ZNF655, NUMA1, VPS13C, DTX3, NKTR, ZNF234, LINC02102, ZDHHC21,
DIP2A, AARS2, REV1, MZF1, KCNQ1OT1, PRRC2B, PTGR3, LINC02449, ZNF76, HEATR6, PLXNB2, ARGLU1, RAD51-AS1, TTC28-AS1, CTBP1, RCCD1, CGGBP1, MTRNR2L4, MAP3K7, TAS2R14, SNAP29, HNRNPA1L2, ANKRD52, RBM25, CAPRIN2,
HMCES, MATCAP1, DMAP1, STAM-DT, ZNF585A, SLC2A11, SRSF5, ZNF285, HNRNPA3, QTRT1, TAS2R4, SRRM1, HNRNPDL, ZSCAN12, ZNF397, ZNF496, OR10AD1, FHIP2B, ZNF33B, ANKRD17, ZNF225, ZNF692, INTU, SMARCC2, EXOC7

Transcription factor: ZNF320 (zinc finger protein 320)
